Human papillomavirus 19 early protein (gene: E7)
Homo sapiens, Enrichr library Virus-Host PPI P-HIPSTer 2020

Set type: human proteins that interact, or are predicted to interact, with a virus or viral protein
Resource: http://phipster.org/

Genes (41):
- ARHGEF4 (Rho guanine nucleotide exchange factor 4)
- ATM (ATM serine/threonine kinase)
- B2M (beta-2-microglobulin)
- BAG3 (BAG cochaperone 3)
- BRCA1 (BRCA1 DNA repair associated)
- CAMK2A (calcium/calmodulin dependent protein kinase II alpha)
- CD8A (CD8 subunit alpha)
- CHAMP1 (chromosome alignment maintaining phosphoprotein 1)
- DPPA5 (developmental pluripotency associated 5)
- EGFR (epidermal growth factor receptor)
- EGR1 (early growth response 1)
- ELAVL1 (ELAV like RNA binding protein 1)
- EZR (ezrin)
- FN1 (fibronectin 1)
- GLIS3 (GLIS family zinc finger 3)
- GRB2 (growth factor receptor bound protein 2)
- HDLBP (high density lipoprotein binding protein)
- HNRNPK (heterogeneous nuclear ribonucleoprotein K)
- ITGA4 (integrin subunit alpha 4)
- KHSRP (KH-type splicing regulatory protein)
- MSN (moesin)
- PCBP1 (poly(rC) binding protein 1)
- PCBP2 (poly(rC) binding protein 2)
- PFAS (phosphoribosylformylglycinamidine synthase)
- RAD23B (RAD23 nucleotide excision repair protein B)
- RB1 (RB transcriptional corepressor 1)
- RBL1 (RB transcriptional corepressor like 1)
- RBL2 (RB transcriptional corepressor like 2)
- SMAD3 (SMAD family member 3)
- SQSTM1 (sequestosome 1)
- SRC (SRC proto-oncogene, non-receptor tyrosine kinase)
- SUMO1 (small ubiquitin like modifier 1)
- SUMO2 (small ubiquitin like modifier 2)
- TARS1 (threonyl-tRNA synthetase 1)
- TP53 (tumor protein p53)
- TRIM28 (tripartite motif containing 28)
- TXN (thioredoxin)
- UBC (ubiquitin C)
- UBD (ubiquitin like modifier D)
- VARS1 (valyl-tRNA synthetase 1)
- VCAM1 (vascular cell adhesion molecule 1)
